# p120

Organism: Homo sapiens
Source: Harmonizome dataset GeneRIF Biological Term Annotations
Set type: biological term
Association: gene-biological term associations from literature-supported statements describing functions of genes
Measurement: association by literature curation

Genes (31):
ACTR3, APP, CDH1, CDH3, CDH5, CTNNA1, CTNNB1, CTNND1, CTTN, CXCL8, ESR1, FOXC2, GLIS2, GNRHR, IGF1R, MMP7, MUC1, NEWENTRY, NFKB1, NUMB, PAK4, PAK5, PKP4, PRKCI, PTPN12,
RASA1, RHOA, RHOD, ROCK1, SNRPE, ZBTB33
